rno-miR-741-3p
Rattus norvegicus, miRDB v6.0

Method: targets predicted by MirTarget, scored from 50 to 100; a score above 80 is most likely real

Predicted targets, score 80 to 90 (19):
Abcd2, Calml3, Cdk2ap1, Fam168a, Hnrnpab, Hnrnpc, Mef2a, Papolg, Pxk, Qrich1, Rab14, Ric8b, Rock2, Sall1, Tram1, Trim41, Tspan4, Tyrp1, Zpr1

Predicted targets, score 90 to 100 (8):
Map2k6, Marcks, Pip, Sec24c, Slc15a2, Styxl1, Tcf7l2, Tob1

Transcript models since retired from RefSeq, score 80 or more (1):
NM_001271241
